microRNA set: Hyperplasia
Species: Rattus norvegicus
Database: miEAA, MNDR mature

microRNAs (1):
- rno-miR-221-3p
